Structure: SM1L.app
Species: Caenorhabditis elegans
Database: Alliance of Genome Resources curated wild-type expression
Description: Diagonal tail muscle cell of pedigree SM1L.app.
Identifier: WBbt:0007290
Parent terms: is a post-embryonic cell; is a diagonal muscle left

Genes expressed here (1):
- dig-1 (Mesocentin): (Nematoda Life Stage, in situ reporter) PMID:16887823
